Transcription factor: CBX2 (chromobox 2)
Species: Homo sapiens
Database: ChEA3 tissue library, osteoblast
Content: genes co-expressed with the factor in samples of this tissue

Co-expressed genes (300):
FXYD6, MEX3A, ILF3, VASH2, RRP1B, ACTB, KPNB1, VANGL2, SMARCA4, LZTS1, NNAT, PARP1, TMEM108, WDR5, HEY1, GPC2, MYB, MMP9, MARCKSL1, MYF6, EZH2, TCF3, KREMEN2, LMNB1, POLE,
ZNF280B, CKM, LBR, OLIG2, LYPD6, DES, GABRQ, NKX1-2, SUPT16H, UHRF1, MGAT5B, DUSP9, SASS6, IGFBPL1, FNDC5, DNMT1, C4orf46, CORO1A, BRIP1, SRSF1, NGFR, POU4F1, NUP153, F13A1, ELAVL2,
MYL11, CHRNA1, SMYD1, SOX11, MYL1, EPHA7, PRDM13, SFRP5, CTD-2116N17.1, HOXB8, FITM1, WT1, RP6-24A23.6, NKAIN4, MEPE, PITX3, CBFA2T3, MYCL, CAMKV, MYF5, SHD, IRS4, IGHV3-42, RP11-294C11.3, RP11-408E5.4,
AC006548.26, AC073464.11, AP000362.1, CASP1P1, CH17-60O17.1, CH17-60O17.4, CTD-2272G21.1, CTD-2526L21.2, CTD-2587H24.4, CTD-2651B20.2, CYP4F32P, DUX4L10, DUX4L11, DUX4L14, DUX4L15, ENSAP3, FAM8A3P, FGFR1OP2P1, GAGE12C, GAGE12D, GKN3P, HBZ, HMGB1P29, IGHV3-79, IGLV3-29,
IGLV7-46, KRTAP8-2P, MAGEB2, MGAT2P1, MRPL50P1, MTCO2P4, MYCLP2, NCOR1P3, OR8S21P, PPP1R26P3, PPP1R2P5, RP1-66C13.4, RP11-1149M3.2, RP11-130N24.2, RP11-16F15.4, RP11-179A10.3, RP11-197B12.1, RP11-294C11.11, RP11-300I6.5, RP11-366M4.14, RP11-432M8.19, RP11-544M22.3, RP11-636N17.1, RP11-983G14.2, RP4-607J2.1,
RPL7P3, RPP40P2, SSR1P2, TRBV12-2, TRIM43CP, TRIM51BP, UGT1A5, UNCX, USP17L12, USP17L21, VDAC1P12, VN1R91P, LA16C-349E11.1, MYOD1, VGLL2, DHX33, ACTC1, HOXB9, KCNH2, GATA5, OR10R3P, PAX7, CT45A10, RP1-302G2.5, TAC3,
AVPR2, TNNI1, MYL2, MYOG, LHX6, GZMB, HOXB6, RP11-320N7.1, AC006022.4, AF238380.8, FAM166AP1, FGF4, FIGLA, IL6RP1, MS4A13, OR7E83P, RP11-230C9.1, RP5-1100H13.3, RP5-831C21.1, SPIC, TRIM49D1, YY1P1, L1CAM, CHRND, GPR179,
MYH7, NUCKS1, ASB5, NES, KLHL41, WNT3A, SLC19A1, RAPSN, C6orf15, FLT4, MYMK, NCAPGP2, LBX1, ACTA1, OR2W3, UTF1, CDH15, ENTREP2, SSRP1, XAGE1A, BECN2, ALPK3, PRRT4, NPY5R, FOXD3,
NKX2-1, RP5-862P8.2, MNX1, NRAP, XIRP2, CBX5, TCF15, PAGE2, NKX2-4, MSTN, CIR1P2, SBK2, BEND4, NOP56P2, BPIFA1, HOXB5, CHRNA4, ADGRA1, MYBPC1, UTS2R, RNPS1, ATAD5, MAGEA4, KCNQ2, GABRA3,
RFC1, SOX8, GATM, NUP188, NUP62, NUP205, CDX2, MTF2, CAV3, TICRR, MAGEB6, LMNB2, MYO18B, HOOK1, TNFRSF13C, TNNT2, TNNC1, SMC3, LHX1, KLK8, DUSP13B, MYO3A, LAD1, RP11-775A1.2, SAGE1,
KLHL40, PRAME, PLK4, CNOT9, HMX1, INSM1, SGCA, RP11-723C11.2, BLM, EN2, NOLC1, GNAZ, MKI67, JPH1, LIN28B, EPHB4, RBBP4, SOX21, DUX4L13, GH2, IGHVII-65-1, MYBPH, ANLN, CCAR2, ZNF730,
CDK5R1, SNRNP200, NSD2, TAF5, MB, ARHGEF26, RP11-381E24.1, SMPX, HNRNPK, ARPP21, FIGNL1, MEGF10, CABP7, KIF23, HOXB3, HIC2, TCERG1, PRR35, GALNT13, MCM4, MED22, SP9, FGFR4, HJV, NCAPG2
